MP_ABNORMAL_PULMONARY_TRUNK_MORPHOLOGY
Mus musculus, MSigDB 2026.2.Mm, Mammalian Phenotype Ontology

any structural anomaly of the region of the pulmonary artery that arises from the right ventricle to the division of the right and left pulmonary artery

Exact source: MP:0000486

Members (14):
Phc1, Prrx1, Chrd, Chd7, Psen1, Ift27, Zfpm2, Vegfa, Pax3, Cited2, Mospd3, Actn2, Fgf10, Kat6a
